# Harel-Tora neurodevelopmental syndrome

Organism: Drosophila melanogaster
Source: Alliance of Genome Resources disease annotations
Evidence codes: IEA electronic annotation

An autosomal dominant intellectual developmental disorder characterized by global developmental delay, hypotonia, delayed walking, variably impaired intellectual development with speech delay, and dysmorphic facial features that has material basis in heterozygous mutation in the ATXN7L3 gene on chromosome 17q21.

Associated genes (1):
- Sgf11 (SAGA associated factor 11kDa): implicated via orthology, IEA based on ATXN7L3 (Hsa)

Identifier: DOID:0070711
Parent terms: is a autosomal dominant intellectual developmental disorder
